Structure: antennal lobe glomerulus VA1v
Species: Drosophila melanogaster
Database: Alliance of Genome Resources curated wild-type expression
Description: VA1 glomerulus ventral to VA1d (Couto et al., 2005). It is larger in males than females (Grabe et al, 2016).
Identifier: FBbt:00007363
Synonyms: antennal lobe glomerulus VA1 ventral compartment; VA1lm; VA1v
Parent terms: is a antennal lobe glomerulus VA1; is a adult olfactory antennal lobe glomerulus

Genes expressed here (7):
- fru (fruitless): (adult stage, in situ reporter) PMID:21964331; (adult stage, in situ reporter) PMID:22140564; 1 more
- hec (hector): (adult stage, in situ reporter) PMID:22140564
- Or47b (Odorant receptor 47b): (adult stage, in situ reporter) PMID:20551440; (adult stage, in situ reporter) PMID:16571743; 2 more
- sNPF (short neuropeptide F precursor): (adult stage, in situ reporter) PMID:20575072; (adult stage, immunohistochemistry) PMID:20575072
- Ten-m (Tenascin major): (pharate adult stage P8, immunohistochemistry) PMID:22425994; (adult stage, in situ reporter) PMID:22425994
- Toll-6 (Toll-6): (pharate adult stage P8, in situ reporter) PMID:25741726; (pharate adult stage P8, immunohistochemistry) PMID:25741726
- Toll-7 (Toll-7): (pharate adult stage P9, immunohistochemistry) PMID:25741726; (pharate adult stage P15(i), immunohistochemistry) PMID:25741726; 13 more
